# rno-miR-30a*

Organism: Rattus norvegicus
Source: miRecords validated targets

Validated targets (1):
- Aqp4 (aquaporin 4): PMID 18258830
